Set: U87
Species: Homo sapiens
Database: Enrichr library ARCHS4 Cell-lines
Set type: genes most highly and specifically expressed in a cell line or tissue across uniformly processed public RNA-seq samples
Resource: http://amp.pharm.mssm.edu/archs4

Genes (2393):
BDKRB1, AKR1C7P, CDH20, ADAMTS1, SEMA4F, MLPH, AHRR, ARF4P1, FMNL3, RPTN, GPR62, GAPDHP73, PPIAP24, TRAF1, NDNF, FTMT, LAMA4, TTC29, NID2, LRMDA, EIF3KP1, FTLP2, CGB8, SLC39A14, PAX8,
ABLIM3, SYT11, ACTBP11, GABRA6, ADCYAP1R1, ODAD4, RPSAP52, PARP3, PABPC1P10, MYO5A, GAPDHP46, SLC61A1, CFAP65, IFFO1, SPDYE17, UBBP2, TCEAL3, ALDOAP1, ZBED1P1, LRRC32, PARVB, NR0B1, KLF7P1, ATP5PBP6, RAB1C,
PORCN, LRRC34, CHST7, MFAP4, CFAP91, PCDHGC4, FAM219A, SPOCD1, PEA15, FOXL1, TUBB6, RPSAP24, GAPDHP55, ARL4D, MGST1, KCTD16, SCAMP4, VEGFA, PHB1P18, ZNF521, RPS2P35, ARHGAP22, PGAM1P9, EPN1, TUBAP2,
APLN, RPSAP10, CTAGE11P, ARMC9, PDZRN3, DNALI1, PTBP1P, ICOSLG, FGFBP2, CAPN2, H2BP2, CPEB2, FBXL9P, HMGA1P6, PCDHGA1, TFE3, BASP1, SGCD, FLRT2, CHCHD3P3, HOXD9, KRTAP9-12P, FSIP1, MARCHF3, KATNBL1P6,
ADAMTS5, RTN4RL2, DCLK1, FTH1P20, THAP12P9, NEFM, TK2, VAMP5, RPL23AP61, SHANK1, DRD5P1, COPZ2, HSP90AA6P, KLF7, GALNT16, TUBBP6, KIAA0319L, FXYD5, TNFAIP2, TMEM255A, EIF4A1P6, SCN2A, SLC4A1APP1, SNAI2, NR2F1,
OTOGL, MLLT11, TNFAIP6, ADGRE1, CGB7, MYL6P5, CLEC11A, BCAR1P1, CD74, CCR1, RRAS, PIN1P1, TBC1D3JP, DCLK2, CIAO2AP1, PPIAP3, PPIL1P1, HLA-DPB1, SPRYD3, MET, RPL18AP3, RPS12P28, FXYD6P2, MSRA, HMCN2,
FPR1, ABCC9, C5AR1, ACTL10, NPM1P8, DNER, WNT7B, NPC1, NPM1P49, LAYN, USP9YP21, BRI3, RAPGEF3, PSG4, ADAMTSL1, EPAS1, NUFIP1P1, MMP10, CAPG, PCDHGB7, YTHDF1P1, NMNAT2, ENPP2, HDX, PPIAP28,
OR2D3, PAK3, ZNF697, SPRR2A, SETP3, CLEC12B, RAB4B, CLCF1, RPL17P20, MGAM2, GAPDHP74, PRR16, TCEAL5, NLRP11, FAM180A, NDST3, PTGS2, FTH1P7, DLGAP4, TMEM154, FTH1P23, ABR, CDH13, PRUNE2, HHIPL2,
PCDHB15, C3, SSH1, ARSJ, TSHZ3, OPN1SW, PSMD8P1, RPSAP55, CCNHP1, P4HA2, HIGD1AP10, SLN, KCNQ3, BHLHE41, BCL3, SSPN, EIF4A1P1, GRIP2, KLF17P2, IQSEC2, LRRK2, PCDHB8, MRC2, IL24, PIK3CD,
CDC37P1, KCNA4, TOLLIP, TXLNB, GCOM1, CCDC74B, BANF2, IRGQ, DMRT2, ABHD2, ACTBP9, MTND5P8, ELMOD1, OR1J2, TGM2, NLRP14, PTGDR, FBXL13, TMEM100, ACOX2, NDST1, NECAB2, REG3G, CARS2, IFI44,
DCBLD2, HMGA2, PIP4P2, HIVEP3, BPIFC, SEC22B, AKR1B1P4, FGF2, IPO8P1, GPR156, CXCL3, CTNND2, FSD1, GLIS3, VGF, RPS26P2, KLHL21, PLXNA2, PXN, GLIPR1, BMAL2, RNF112, CRMP1, SHISAL1, MMP1,
FKBP10, RPL39P5, PTTG3P, RSPO3, LHX6, ARSI, WFDC13, PGAM1P10, RPL37P23, RAB13, PCBP3, RPSAP53, TSPAN4, ELAPOR1, ITGA11, ASPH, ADH5P4, GGT7, NUCLEOLINP2, KRTAP5-5, ENTPD4, SLC22A13, TNF, ROCK1P1, WSB2,
IGHM, CHCHD2P8, MAPK10, SLC39A13, TECRP2, HMGN2P13, MME, TCF7, ATP2B4, ZCCHC24, GLIS1, ADIPOR1P1, FOXD1, CD33, RAB7B, DMGDH, DEFB109B, DAGLA, ITK, MT2P1, CXCL1, TCEAL7, NAV1, SEZ6L2, GAPDHP66,
SATB1, PADI3, CD274, CIITA, FTH1P4, SMOC1, TXNDC15, SERPINH1P1, NHS, CXCL5, H2AZP3, MPP4, NALF1, ADAM21P1, KLHL3, VAT1L, PRKAR1AP1, PGAM4, GRIP1, OSMR, OLFML2B, PFN1P12, YPEL4, CLDN18, RPL23AP91,
CAPN5, HSD17B14, SLC26A10P, ACTBP1, PCDHB16, DCC, RPL23P10, PLPP3, FAM86DP, TMEM71, RPS23P6, PTGER2, LIPM, EVI2A, LCE1C, GNG11, DLGAP2, MAN2B2, ARNT2, EVA1A, HK2P1, SLC26A4, VEZF1P1, ALOXE3, SLC6A17,
GLI2, RPS20P1, ITGB3, TUBA3GP, STK40, DOK5, PPIAP31, LCE3D, LINGO2, TNFRSF1B, B3GALNT1, GGT8P, EIF5AL1, SHB, C2CD2, IL31RA, SLC7A4, COL22A1, OR1J4, PAX3, SPATA31E3P, PCDH18, MYL12BP2, PSMC1P3, SBF1P1,
S100A3, ZNF385D, SNRPEP2, TNXB, GPNMB, FAM90A1, GP5, NTAN1P3, HLA-DRA, FAM170B, PDPN, EPHB2, ELOVL3, SLC4A2, MORC1, GAPDHP20, NAGS, FHOD3, P2RX6, THBD, TMEM244, PLAUR, ERMN, CD300LG, TMEM89,
ISM1, CHST1, GPR68, ACTG1P13, ST8SIA5, PLEKHO2, TNIP3, OR2AE1, GFPT2, PTPRCAP, BDNF, PRKG1, TMEM184B, ZNF365, CLCN4, CREB3L1, PGK1P2, MOXD1, FXYD7, TMEM255B, POMGNT1, PLXNA4, AP3B2, RPL7AP26, CPA4,
SLITRK3, SOX17, VDAC1P10, ABTB1, SERPINB4, CLCA3P, PPP1R3G, RAET1E, MTND4P9, ZYX, CD6, RPS3AP41, F2RL2, GAPDHP25, TMED10P1, GMNC, ANO5, SLC9A7, DTX3, RAPH1, EIF1P7, GLRXP3, LIPE, PCDHB11, EXOC7P1,
HSPB7, MAP9, ATP5MC2P3, IL38, CHPF2, GCK, MCF2L, RPS10P16, MAB21L1, CLIP3, CNKSR2, RPS19P1, STK32A, IGFBP1, IGKV1OR9-2, SHOX2, ARL14EPL, TNFRSF9, SPRR2D, RAB39B, DLG4, ENTPD7, SEC61A1, ABI2, RETREG1,
TMEM97P1, KCNS1, FDCSP, DNAJB2, BSCL2, SBSN, GPC5, HIP1, SCPEP1, KYNUP2, SLC25A5P8, SHKBP1, RPL3P9, GABRB1, FMN1, NPM1P52, PHLDA1, BLK, CDK5R2, EEF1B2P1, RASA3, FTH1P10, GPR39, ELL2, PROS2P,
FOLR3, USP53, SPATA25, RAB41, PLAAT3, XRCC6P4, KCNN4, CAMTA2, IL13RA1, CNIH3, MROH1, MC2R, VDAC1P2, TCP1P1, HTR7, RPSAP66, IL1RN, MTND5P11, STUM, EFR3B, GUCY1B1, PRB4, HLA-DRB5, RFTN2, RDH5,
GPR162, BLID, B3GNT9, RPL17P26, BRD3OS, SIGLEC22P, LANCL3, GGN, CTSK, PCDHB13, FTH1P3, CLIP2, GPAT3, INKA2, RGS3, AKR1B1, SNX19P2, HSP90B3P, PLEC, CD151, PDE4DIP, CTSB, GPX6, ENG, DCSTAMP,
SLC43A3, GAPDHP19, MTND2P9, LOXL2, LRRC63, TMOD2, PPP2R2B, ATP1A2, PRKAG2, ATP5F1AP2, NOX3, XYLT1, C1QTNF2, INSC, RCN1, FRMPD4, ZNF804A, EDIL3, CHCHD3P1, MMP3, TSGA10IP, ARL4C, GCNT1P3, CASTOR1, ATP5F1BP1,
ADCY8, OR1L4, CFAP99, BCHE, ECM1, NPIPB8, DNM1, HMSD, EIF4A1P5, GRAMD4P7, HCN2, ANKRD30BP1, TUBBP2, HPCAL1, CD109, SERPINE1, ENC1, PLTP, FAM167A, MAP6, CTTNBP2, GAPDHP44, RIMS3, EEF1B2P2, FTH1P5,
PLD3, GPR176, HK2, IFITM10, RARG, SUMO1P3, LTBP2, GPS2P1, UCHL1, P4HTM, AMPD3, MEGF10, SARM1, AOX1, SYNC, SQOR, ZMIZ1, RPL6P30, MAGEC1, SCN3A, EEF1A1P15, BMPR1AP1, FCMR, LRFN5, CSF2,
FUCA1P1, PCDHGA3, TXNP1, UGT8, XRCC6P3, SLC25A22, BZW1P1, SDHCP2, FOXF1, SLC9D1, VSIG8, RAC2, WIPF1, ENOX1, TUBB8P11, PFKFB3, PCDHB18P, GPR85, CIART, CDH4, CHI3L2, HNRNPH1P2, RPSAP23, SQSTM1, LRP4,
GPX1P2, TP53INP2, IKBKE, GAPDHP71, HNRNPA1P32, CSGALNACT1, CTIF, SNX29, DGKI, FNDC4, HNRNPA1P76, GNG2, HNRNPA1P20, PKMP2, ARC, RARB, CHST2, TMEM86B, NFATC4, DUSP4, ERLEC1P1, TRGV5, TPBG, CA9, IFI44L,
BCAR1P2, SALL1, DGKZP1, CTSD, NLGN1, AKT3, FGF1, FOSL1P1, WIPI1, TRPM8, CLVS1, MBOAT7, PCYT1B, RHOQ, MAPRE2, NPR2, TRIM46, HMGB4, PCDHB10, CARD19, NRG2, LRIG1, YIPF2, FGF18, ATP6V0D2,
HNRNPKP2, DAZL, TCIRG1, VNN2, MYL12AP1, SPRED3, FEN1P1, ESM1, PKM, GAPDHP24, GAPDHP1, THBS2, RPL29P25, CPNE2, SLC9A8, PCDHB19P, SPATA12, PLXNB3, LDHAP7, ACTG1P14, NEURL1B, CDH7, SH3BGRL3, PHB1P4, RAB33A,
MTND4P35, UAP1L1, JAM2, ARPC3P5, KRTAP1-5, ST18, IMPDH1P11, RGS4, STRADBP1, CNIH2, RPL7AP58, RCC2P4, PLEKHG5, KRT78, KANK2, CALU, FHOD1, CHL1, SLC16A6, SPARC, NCAM1, EHD1, MYL6P3, FAT4, ADPRH,
ADGRB2, PCDHGC5, TPCN1, EVC, AKR1B1P7, DYNLL1P3, FTH1P2, PPP1R14BP2, CCL3L3, VSTM4, ITGA2, PRDM12, KRT33B, NR4A3, NT5E, FIBIN, BEST1, DOK6, CD82, PCOLCE, SYCE1L, MMP24OS, NPTXR, PID1, FZD1,
CFL1P6, PFN1P3, VAC14, PSMD7P1, ABI3BP, DIO2, KCTD4, SGCB, S1PR3, DNASE2, GDNF, PLOD1, SRPX, SERPIND1, IL7R, MT3, FBXO27, GSTM1, KY, NAMPT, BTF3P8, RPSAP44, FTH1P12, EPDR1, GAPDH,
EIF4A1P8, CD163L1, PLPP4, RGS17, MTND4LP13, TOX2, H6PD, DUX4L19, SPSB1, SSC5D, MTND4P12, LAT, MFAP2, YBX1P7, NAP1L3, CYLD, ZBTB4, BRSK1, TAGLN2P1, PGAM1P12, DDO, GAPDHP40, ACTP1, VGLL3, NRN1,
VN2R10P, FEZF1, SGIP1, EYA4, TMEM132B, THBS4, PFKFB4, LAMB3, KLF2, GAPDHP2, XPOTP1, SLC15A3, RNF175, SHROOM4, TRPA1, H2AC9P, ABTB3, PPP4R4, RCVRN, GAPDHP70, GLRX, MMP12, CBR3, IGKV1OR-2, PLEKHG4B,
CXCL2, FAM13C, MTCO1P42, SLC22A15, GAPDHP67, MYLKP1, PCDHGC3, NRG1, ACTG1P11, B4GALNT1, PRRT3, ABHD6, PSMA6P1, MSC, MMP14, PFN1P11, ITGA7, SLC4A8, XKR8, TANC2, CYB5R3, ADAM23, LRRN3, DAW1, ANO8,
CTRB1, FAP, RNFT1P3, MAP1LC3A, FAT2, HM13, CDK7P1, MAPKAPK3, TGFB2, GALNT18, KPRP, NFIC, ARMCX2, FAM131A, CTSS, RPL23AP93, ADORA1, ALDH3B1, GPX8, SLC35E1, RPL15P20, HLA-B, RORA, CSRNP3, ACTN4P1,
ADGRF4, MOB3A, CHI3L1, LDAF1, RPLP2P1, MCHR1, PTX3, MILR1, CERCAM, CCDC157, GSAP, HNRNPA1P69, ZNF503, UCN, MT1H, CCDC149, COL13A1, COL1A2, MYH9, EBF2, DMAC2, ARAP3, MDFIC, FBXO39, OR10A2,
KIAA1755, ZIC4, CIMAP1A, TCAF2, DNAJB5, RPL15P18, DESI1, SYNDIG1, RUNX1, MCFD2, SPATA18, CHRDL1, RPSAP15, RIN3, C7orf57, FTH1P16, CTSA, VDAC1P7, PITPNM1, RPL23AP96, HMGN2P41, ACOD1, SPACA6, LRRC49, EIF4EP5,
P2RX6P, CFL1P2, ACTBP14, KDSR, AGTRAP, LEP, BEST3, CBX7, SLC35G6, ACTG1P19, HNRNPA1P23, TMTC1, TRAM2, MRGPRF, AK4P2, MTND5P10, MORN5, C3AR1, RPS8P3, MAGOH3P, ZNF175, CCDC140, RPL10L, NOMO3, RFX8,
FN1, CALHM2, TMEM119, RBBP4P4, PHB1P13, COL1A1, SLC9A9, TECPR1, WFDC6, LRRTM3, ARL4AP1, TLR3, MDGA2, SAMD14, UBE2SP1, TRBV14, ACTBP2, LCN9, THEMIS2, TUBA4A, MACF1, ST3GAL1P1, UQCRFS1P1, FAM216B, PDGFC,
DNAAF6, NDN, SNRPGP2, GAPDHP37, MFAP3L, CHCHD2P3, TMEM74, ST13P13, DOCK3, COX5BP1, SLC35F4, BMPER, NPY2R, TFPI2, PARM1, GABRA2, ALDH1A3, DUXA, DRC9, NXPE3, PPIAL4D, HOXB2, TLN1, MTX1LP, ADAMTS12,
ELOA3P, KIAA0408, TRIM2, CACNA1A, HTR2A, HBEGF, P2RX7, CEBPB, LAMA1, IFI27L2, SSMEM1, SRD5A2, ACO1, CADPS, UCN2, PCDHGA9, TLE1P1, NGF, GOLGA8F, IGFL3, ABHD17AP1, FAM114A1, RAB27B, MT2A, PPIAP23,
LRRC74BNL, VEGFC, TARDBPP1, NLRC5, FTH1P22, PHB1P10, HSD11B1, CSF1, KCTD17, VGLL2, HSPA8P5, ARHGAP1, SASH1, CAVIN3, OLIG2, IMMP1LP3, TAPBPL, MAFIP, WLS, RGS20, IL1A, HSPB6, MT1E, AKR1B1P1, CD68,
EPN2, TMEFF2, FTH1, DPY19L2P1, TBC1D21, FTH1P1, SNPH, BAK1P1, TMEM214, PGAM1P7, PITPNC1, GREM1, PIGT, THEM7P, MYLK2, RPL31P12, SV2A, GLI3, GCG, TRIM8, BEAN1, PTCHD4, LAMA2, SIGLEC18P, RCN1P1,
GAP43, UBQLN4P1, MYPN, FAM90A26, SLC1A1, EPB41L1, TMEM108, MCTP2, EBF1, NPAS2, RPL7P15, SLAMF8, CSDC2, RPS2P2, KLHL38, RPS27P23, SHCBP1L, PSMD4P1, RCAN1, TREM1, YWHAZP6, NACAD, DEFB134, MYH15, GPC6,
SLIT3, DNAH7, CRIPAK, OR4F28P, C1QTNF1, DPYSL4, POU2F2, CD70, SNRPCP11, DPP4, SLC9A1, EGF, RAB31, ERGIC1, DRP2, TENM2, AQP7, CGB3, STAC, KLHL26, PDGFRA, EFEMP2, PRDM8, PGAP4, DOCK10,
GALNT5, PKMP4, SSX13P, PAQR5, RTL9, NPM1P22, DUSP18, RSU1P3, ANXA2P2, RIPPLY2, MMP24, LDHAP2, GJA6P, RPS15AP5, IRAK2, PHC2, TCEAL6, RPSAP11, VEPH1, RPL34P22, SMPD1, BEGAIN, COL8A1, GAS2L1, PAMR1,
FCRLA, CCDC71L, CENPBD2P, EVC2, CLXN, COL6A1, AGPAT4, GAPDHP63, DDX43P3, ARHGEF6, HECW1, CRTAP, HLA-DMB, PA2G4P2, DPF3, ILF2P1, ZSWIM2, VIM, MAPK7, VDAC1P6, HNRNPA1P46, HNRNPA3P4, HPSE, EML1, ERFE,
IGFBP3, NRP1, CCBE1, PRKCA, MVP, HSD3BP1, TTC21A, FOXG1, ABCA13, OR2A2, MAP1LC3B2, YBX3P1, GPR146, CSMD2, SH3PXD2B, TOM1L2, PLIN3, TNC, WFDC10B, NBPF17P, RPSAP3, FOSL2, RHOQP3, FGFR1, CCDC136,
TPPP3, PDLIM2, ERCC1, ST13P14, DENND2B, TMEM200A, AMPH, RPSAP31, PINLYP, TUBB3P1, SPRY3, MYBPH, CCDC89, TNFRSF25, CAMK4, BTF3P4, PIP5KL1, CCDC188, POU5F1P5, GGT1, ALK, KRASP1, MON1B, HLA-DMA, DCHS2,
GAPDHP76, PCDHB14, ATOH8, IRF1, NEIL2, FUT8, GPBAR1, ALX1, DZIP1L, UNC5B, GDF5, MCC, GLTPP1, TRIM34, EEF1A1P24, ZC3H12A, RPS23P7, WNT5A, RPSAP61, SLC6A7, CTNNA2, DNAJC5G, FEM1AP1, CHST4, ANKRD52,
THBS3, JOSD2, PPP4R1L, STK24P1, TUBA4B, BAALC, PRSS35, DIRAS3, ASIC5, TNIP1, GSTM2P1, BIN1, ZDHHC1, NAV3, MT1F, RPL17P51, GCGR, PPIAP13, S100Z, FCRLB, KIAA1549L, EYA1, C1QL1, TCTA, CORO2B,
CSF3, ITGAX, SETBP1, GPR3, OR10Y1P, FBN1, TENM3, DUSP1, CIAPIN1P, STEAP3, MYOZ2, TBC1D3P2, AKR1B10, KCNMA1, KCNA10, FAM86FP, GNAT2, HCRTR2, C1S, SCARB2, PLB1, GPR173, SYNE3, RPS27AP1, NTNG2,
S100A11P2, TAGLN3, ADAMTS7, TSLP, MOK, MT1P1, INSYN2B, ZNF575, CYTIP, RPSAP17, MT1L, FAM228A, TMEM47, KRT79, KCNC4, SERBP1P3, FAM180B, ZNF462, EHD2, ADRA1B, TIMP1, LUM, NFKBIZ, HOXD4, GAPDHP28,
GABRQ, CA12, SLC25A38P1, CALB2, EEF1DP2, CXCL8, RPL7P5, KRT8P4, BHMT2, CACNG7, TMEM8B, CTSO, TLR1, SNRPEP6, DYNC1H1, EIF1P6, AGTR1, AXL, OR2AG2, TRIM9, MAP1B, FGF14, ANXA2P3, CEND1, NAV2,
KIF5A, CNGA3, PHEX, MT1XP1, KIAA1210, RASD2, SAMD9L, TPT1P5, ADAMTS16, TLR6, KYNU, KLHL29, ANKRD34A, RPS12P23, TMEM26, YWHAEP5, SERPINB7, UBA7, CAV1, MTND6P22, MAPRE3, SLAMF7, EHD3, ANKRD29, ACTG1P2,
UPF3AP2, KIF7, GRB14, PSG9, CSPG4P13, RNF128, ZBTB47, AIFM1P1, COX5BP3, SLFN5, KRTAP16-1, VDAC1P1, HDAC9, HEG1, NIBAN1, FPR2, ADH5P2, GFAP, RAB36, QPCT, BATF3, GOLGA8G, MAP2, STOML1, HOMER3,
CLMP, PDCD1LG2, PNLIPRP3, SPP1, USP12PX, TMEM132D, DLGAP1, DNAAF19, CELSR3, S100A16, PDE4B, CHRNA9, IRS1, IDS, SVIL2P, NPM1P43, HSD3BP5, PAPPA, TMEM248, TRIM22, GLRX3P2, ALG1L6P, ARHGAP23, ERP29P1, PLOD2,
GAPDHP23, HS3ST3A1, QRFP, PCDHB17P, SYTL4, ADTRP, GBA1, FUT9, HSPA5, HLA-DQB1, VSX1, HAS1, LDLRAP1, ARF4P2, TUBB8P4, BOC, CAMKK1, PPFIA4, CC2D2A, SCNN1D, GABRG3, MTCO1P39, PROCR, GALNT13, GAPDHP65,
SLC16A13, CFAP61, ANKRD35, CACNA2D1, HMGB3P8, PLEKHO1, PALMD, COL6A2, EIF4BP5, PMP22, MT1JP, UGGT2, ADGRF2P, ZEB2, LY96, PRR9, IL11, ENAM, RAET1G, ESPNL, ADGRG1, MICOS10P3, CNTNAP1, ASPHD2, TNNC2,
OR4F15, GDAP1L1, AMPD2, IMMTP1, NUTM2E, MCTP1, STX1B, KIRREL1, ZP1, EPHA5, CHST11, LIMS4, LHFPL6, NR1D1, SYDE1, DYNLT4, FTH1P11, CYP1B1, CYBRD1, SOD3, ITGA3, STX1A, TOPORSLP, DPYSL3, SLC9A5,
ACP7, TMCC3, CCL2, MICAL2, ADAM28, PKMP1, COX5BP2, MT1M, ENPP7P4, ULBP2, PTGES, RND3, TMCO4, NLRP3, EDNRA, PLAAT1, TRIML1, EIF4A1P9, RHOC, CFAP206, FLG, RPL3P2, APBB1IP, RPSAP42, NAPA,
RPL4P3, MTCL2, COL11A1, FSTL1, KRT32, GNA12, EEF1A1P29, ABCA1, IER3, DSEL, RASSF8, MFSD2A, COL5A2, ATP6V1E1P1, LTBP1, XYLT2, LYG1, TGFA, COL15A1, IL1B, AP2M1, MYL9, AHCYP5, NCS1, MMP2,
SYNJ2, ASB1, TUBAP1, SMIM3, MORF4L1P1, ARSL, SERPINB8, HLA-DRB3, RPL23AP95, JAKMIP2, SLC25A5P3, ADGRE5, SSX1, IPO7P2, PRDM1, SH3BGR, FRMD4A, FJX1, HLA-DRB1, SVEP1, MAP4, SIGLEC15, TIMP4, CACNA1C, TMEM44,
DKK3, CNRIP1, ROS1, RPS18P9, KCNS3, LRP8, CUEDC1, MT1P3, EIF4A1P4, SYNE1, GRIK5, RAB3B, P3H3, EXTL3, SATB2, FBXL7, NRIP3, HLA-A, KIFC3, MAGED4, DDX55P1, GARIN2, OASL, ENPP5, GAPDHP21,
SHC3, PML, STXBP6, EFHC1, CAMK2N2, TNFSF8, UBE2D3P3, IGLL3P, CYB561A3, C1orf94, HMGN2P46, RPL29P19, TGFBI, SERPINE2, IL36B, MICALL1, SEMA6D, HSPB8, NPIPA8, SH2B3, IL6, PGK2, GLI1, SLC20A1, IL36RN,
MS4A5, RPL23AP97, SEMA7A, FLNC, SEC14L2, PTPRE, IL7, CDH18, SPATA6, CLIC1P1, PCDHB9, HMGA1P1, ENO1P4, KRT75, NAT16, PTPRD, CCL3, MT1HL1, INO80B-WBP1, LAT2, OR2B11, CABP1, WDR54, FER1L4, FICD,
SRP72P1, AHNAK2, GOLGA7B, GRM1, COL16A1, LPAR1, MAP2K3, NDP, CUBN, DGKG, ITGA5, ANXA2P1, CCDC92, KRT34, SYNPO, HNRNPA1P14, MYL12BP3, CMKLR2, ARHGAP31, ZBBX, ECE1, ADAM12, PSMC1P10, ORAI2, BTBD19,
CGB5, FGF20, TDO2, FRMD5, GALNT15, TICAM2, CDH2, CICP23, FER1L6, LURAP1, UBE2MP1, PCDH17, DCDC2B, GAPDHP14, UTS2, GAPDHP69, RNF215, PDGFRB, EFNB2, OR1Q1, DTNA, HCG4, COX6CP14, PTPRN, AKR1C1,
AK4P3, SPAG4, CD63, RELB, HNRNPA1P11, PNPLA6, NBEAP1, NIM1K, EREG, ZHX3, NR1H2, GAPDHP68, HSP90AB6P, TMEM158, RPSAP8, PLPPR2, PI3, TWIST1, API5P2, GABRA1, CIMAP3, CD44, CRAT, PPP1R3C, MAGED1,
FHAD1, NOTCH3, FTH1P15, CA7, ADM, MMP16, SMTN, DPY19L2, TNFSF9, SERP2, RNF148, RAD23BP1, PSMC1P9, IL21R, CPT1C, PKMP5, LHFPL2, DACH1, COX6B1P3, NFASC, IGSF9B, CXXC5, PTPRN2, PTGFRN, ATP13A3,
TBX2, NPM1P21, FAIM2, PHB1P3, LRRTM4, OCIAD2, EMP1, HGF, TGFB1I1, ADPGK, VCAN, CHODL, AP1M1, DNAL1, OR4F13P, CUL1P1, LLGL1, PTN, TCN2, TENM4, VIM2P, SLC35G2, PCOTH, SLC16A2, IGHV1OR15-6,
HSPE1P4, NUMB, DCAKD, HLA-DPA1, CCDC178, MTND2P16, NANOS3, HSPA8P9, EDA2R, TSPAN32, G0S2, TESK1, ALPK2, POPDC3, EEF1B2P4, TRGV5P, PDXK, MSANTD3, WIZP1, ZSWIM4, MORF4, WBP2, HLA-G, SFRP2, DSTNP2,
TTC9B, WDR17, ETV1, PTPN23, HSD3BP4, KDR, MGLL, TRIO, PNMA2, NTNG1, MAP3K7CL, ACP5, ACSM4, XRCC6P5, KCNN3, LINC00265-2P, RPSAP60, SLC16A7, KIAA1217, MYLK, SPATA31A7, CLEC3B, ACTG1P18, CREB3L2, CHTF8P1,
RPS3AP40, AFF3, JAM3, CH25H, MAP2K1P1, CHST14, MESTP1, TUBB8P6, GAPDHP64, COL10A1, PAX4, RTN1, PPP2R5B, OLFML2A, HKDC1, RPSAP25, FRMD7, KRT8P25, DNAI3, PLXNA3, MPP2, DNAI1, ESRRG, LDHAP5, TMEM270,
RPL29P30, RASSF4, PLEKHM1, PVRIG2P, CLUHP6, HAS2, NIPAL4, STK10, ST13P18, KCNJ9, SNAP25, CYP26B1, RUSC2, ACTG1P21, MAP3K6, SUPT20HL1, STC1, RPSAP28, MMP19, COL12A1, BRD7P2, FTH1P21, ITGBL1, SLC26A9, RPS20P5,
CDK20, ALDOAP2, HRNR, SLC39A12, CCDC80, ZIC1, MTMR9LP, KCP, HNRNPMP1, FBXO36, SDCBPP3, SEC16B, ITGAD, CDH11, RPS6KA2, HINT3, PCDHB7, ACTR3P2, CHAC1, SLC5A2, ADAM8, SNX21, SLITRK5, VENTXP6, TIGD4,
PLAU, CIMAP1C, ADPRHL1, TAFA3, NPM1P23, LYPD1, PPFIBP1, HTRA1, GEM, MPRIP, SIM1, BTF3P7, EIF5A2P1, RPS20P31, PDCD5P2, STIP1P3, AKR1B1P2, TPI1P4, RIPOR1, CTSLP4, SLC35B4, LIMK1, PABPC3, NOVA1, BMERB1,
GRAPL, HMOX1, PGAM1P4, TMEM132A, ACSM5, NALCN, SYT14, F8A2, ERAP2, PGAM1P5, CD38, VDAC3P1, EEF1A1P26, XCR1, ACTBP6, HPS1, ARMC10P1, GPR84, TMEM171, CPNE4, PRELID1P3, KCND2, CCDC85B, BEND3P1, CYRIA,
TPT1P4, HIPK2, TNS2, NXPE2, GABRA3, ODAD3, RFTN1, GNS, PTP4A1P7, STAC2, RRAD, HMGB3P10, SVIL, MXRA7, MFSD12, CLVS2, GAPDHP29, PARP4P1, CCDC60, KIF5C, SPEG, KCTD12, ANGPTL2, RPS26P28, NDRG1,
SEL1L3, VLDLR, ADAMTS2, TIPE3, EPG5, H3-4, DEFB124, TRBV7-3, IL13RA2, COL6A3, SIGLEC9, CSPG4, PCDHB6, RAB11FIP5, PPIAP19, MEF2B, SFXN3, SNURF, CCN4, CYTH4, ARMS2, REXO1L6P, RPS26P6, TPST2P1, GJA1,
SERPINB2, PIANP, CCN3, MPRIPP1, PCSK1, TMPRSS15, RPL15P4, FDPSP2, SPANXC, SLC6A15, RXFP4, PAPPA2, KBTBD11-OT1, CHIAP3, PLPPR4, ATP5PBP7, TMEM233, SDCBPP2, AKR1C8, EIF1P3, LARP6, H3-7, CCDC184, CRHBP, EPOR,
MGARP, LOX, GALNT9, AK6P2, CSN1S1, HOXD8, MYOF, MTCL3, GNB5, RTL3, RXFP2, VDAC1P3, LAMP1, DPYSL2, SEC24D, DACT1, RPL34P21, CSTB, GGT2P, GAPDHP27, LOXL3, LOXL1, CCR7, TMEM35A, DDR2,
IGFBP6, PPP1R11P2, HECW2, CAVIN1, CSF1R, LAP3P2, IGFBP7, PTPN22, UBBP1, BNC2, CD300C, GALNS, RPS3AP22, NLRP12, SRGAP1, NT5DC2, PLEKHM2, APBB1, HMGB1P12, GAPDHP60, ACVR1, GCNT1, HNRNPA3P2, SH3RF2, AAK1,
ZACN, RUNX2, GAPDHP72, ARMCX4, LGALS3BP, EIF4A2P3, GLB1L, GGT4P, NIBAN2, TBX15, AZIN2, PRSS54, MAFB, PSCA, OPN4, OR6L1P, PAG1, SOCS3, PTPRM, DNAJA1P2, REEP2, ACOT8, ACTL8, MTSS1, SEMA4B,
RIN1, MAGEL2, GAPDHP61, CFAP45, HSPA8P6, TM4SF19, COL7A1, GAPDHP33, FGF7, B3GALT5, BMPR1AP2, PRSS3, MEIS3, WFDC3, LDHAP1, LRRC15, ZNF438, ABCD2, SPRY2, RPS4XP21, SYTL3, CACYBPP3, PFN1P1, EEF1A1P27, TRIOBP,
KRT8P47, INSYN2A, PARP1P1, MCOLN1, TMEM92, ZFYVE9P1, PSD3, GRIA3, NRXN2, PLEKHA2, PLBD2, HSPA8P11, C1R, GJB2, R3HDM2P2, GAPDHP38, FCER1G, SCG5, KIF3C, SDC4, GYPC, SPRY4, PERM1, ZNF541, RPLP0P2,
BEX1, CD2, RPL36AP6, RPL3P6, RPS2P48, GAPDHP59, BDKRB2, CBX1P1, SMIM21, FBXO32, RTL8B, MARCHF4, PNPLA3, NCEH1, ZSWIM8, ZEB2P1, TLX2, LRP1, DDIT4L, KCNE5, MAP1A, ENPP7P12, NKAIN3, CAMK2A, SHISA4,
TPI1P3, HNRNPA1P18, HNRNPDP1, FOSL1, GGTLC2, KIF13B, CPNE7, ITPRIP, DNAH10, FAM187A, MTCO1P40, IFI16, GRID2, NOTCH2, SPOCK1, DMBT1, ADORA2A, NPM1P35, TBPL2, ACTG1P4, SERTM2, LRP1B, APLP1, LRRIQ4, PPIAP14,
CDR1, ATP5MC2P1, CD276, CRYM, PGAM1P1, PPY, SGCG, SIRPA, S100A6, MT1X, PODNL1, LRRC8E, SEMA5A, LPXN, RPSAP57, GNAI2, FYN, GABARAP, MRPS36P1, CGB1, FAM20C, TRPC4, UBE2L6, SLC45A1, PALM2AKAP2,
GAPDHP31, CTNS, SUPT20HL2, SLC35E4, PTHLH, EDNRB, CEMIP, DRGX, PREX1, STEAP1B, LRRC4, ETS1, DTX2P1, SPHK1, DPP9, INHBA, OSTM1, ANK2, DDX3P1, PGAM1P2, RPL23AP66, PRICKLE2, GRK3, SPAG8, RNASEK,
UBE2CP4, GPR137, KRT82, IL16, OVCH1, DDTP1, FOXC2, GPIHBP1, IGF2R, NUTF2P6, FTH1P8, KCNK7, ZBTB38, ATOSB, CPEB1, WDR45BP1, SH3GL1, TMT1B, PRAF2, GAPDHP39, RPL15P2, LHX8, RBMXL3, UST, DCLRE1CP1,
XKR6, ENO2, ST3GAL1, RPS23P5, POPDC1, GAPDHP58, FBXW10B, MS4A4E, RAC1P5, PCDHGA4, ACTG1P23, ADAMTS18, HSPA8P7, AIM2, HSPD1P3, MDGA1, RAB34, GAPDHP32, AURKAP1, RPSAP5, EIF4A2P4, PCDHB12, STXBP1, APCDD1L, FMO6P,
GAPDHP41, ARSB, SCARA3, H3P4, TRGV7, NAMPTP1, KLF12, KRT80, CCRL2, ARMCX1, EGR2, TRGV8, PCBP4, ENPP7P2, BACE2, CCT5P2, MAMLD1, ATG7, EVA1C, AKAP3, TMEM200C, PRRX1, TRPC6P1, NKX3-1, TTI2,
COL5A1, LGALS1, SRPX2, SLC24A2, RPSAP1, ENPP7P10, CEACAMP10, SLC4A3, HYCC1, LIF, TOM1, UPB1, GDF5-AS1, EFL1P1, TUBAP4, KCTD10P1, PHOSPHO1, RPL23AP11
